GO term: mRNA binding
Species: Pseudomonas aeruginosa PAO1
Database: Gene Ontology annotations
Description: Binding to messenger RNA (mRNA), an intermediate molecule between DNA and protein. mRNA includes UTR and coding sequences, but does not contain introns.
Identifier: GO:0003729
Parent terms: is a RNA binding
Child terms with annotated genes: mRNA 3'-UTR binding (5); iron-responsive element binding (2); selenocysteine insertion sequence binding (1); mRNA 5'-UTR binding (1)
Aspect: molecular function
Evidence codes: IBA biological aspect of ancestor; IEA electronic annotation; ISS sequence or structural similarity

Genes annotated directly (5):
- acnA (aconitate hydratase): enables, ISS
- rplM (50S ribosomal protein L13): enables, IBA; IEA
- rpsC (30S ribosomal protein S3): enables, IEA
- PA5201 (hypothetical protein): enables, IBA; IEA
- acnB (aconitate hydratase B): enables, ISS

Genes annotated directly: enables, IBA (4):
rpsG, rpsA, rplA, rplL

Further genes annotated to more specific terms (6):
- PA0794 (aconitate hydratase)
- PA1960 (hypothetical protein)
- PA2680 (quinone oxidoreductase)
- qor (oxygen-dependent quinone oxidoreductase)
- rsmA (carbon storage regulator)
- selB (selenocysteine-specific elongation factor)
